# hsa-miR-512-3p

Organism: Homo sapiens
Source: ENCORI (starBase), predicted sites supported by Argonaute CLIP-seq

Targets (1667):
AAK1, ABCA1, ABCD1, ABCG1, ABHD13, ABHD17B, ABHD2, ABI2, ABL2, ABLIM1, AC008763.3, AC011511.4, AC067968.1, AC068831.6, AC069544.1, AC074143.1, AC093884.1, AC105052.3, AC107871.1, AC132217.2, AC137834.1, ACADVL, ACAP2, ACBD5, ACER3,
ACSL4, ACTG1, ACTR1B, ACVR2B, ADAM9, ADAMTS1, ADAMTS5, ADARB1, ADCY6, ADD1, ADIPOR2, ADNP, ADO, ADORA2B, ADRA2A, ADRB1, AEBP2, AEN, AFF2, AGFG2, AGO1, AHNAK, AHR, AHRR, AIMP2,
AKAP1, AKAP10, AKAP11, AKAP5, AKIRIN1, AKT1, AKTIP, AL135905.2, AL162417.1, AL365205.1, AL603832.3, ALCAM, ALDH3B2, ALDH5A1, ALG10B, ALG5, ALKBH5, ALPP, ALS2, AMPD2, ANAPC11, ANK2, ANKMY2, ANKRD13C, ANKRD17,
ANKRD50, ANKRD52, ANKS1A, ANO6, AP001267.5, AP001273.2, AP1S2, AP1S3, AP3M1, AP5B1, AP5S1, APC, APLP2, APP, APPBP2, APPL2, AQP4, ARAP1, ARCN1, AREL1, ARF1, ARF6, ARFGAP1, ARFGAP2, ARFGEF2,
ARFGEF3, ARFIP2, ARHGAP31, ARHGAP35, ARHGEF17, ARHGEF18, ARHGEF3, ARID3B, ARID4A, ARID4B, ARID5B, ARL10, ARL13B, ARL4A, ARL4C, ARL5B, ARL8B, ARMC8, ARNT2, ARPC1B, ARPC4, ARPP19, ARRDC3, ASAP1, ASAP2,
ASB1, ASB13, ASF1B, ASH1L, ASPH, ASPNAT, ATAD2, ATF5, ATG12, ATL3, ATMIN, ATOSB, ATP13A3, ATP6V1E1, ATP6V1G1, ATP6V1H, ATP8A1, ATP8B1, ATPAF1, ATRNL1, ATXN1, ATXN3, ATXN7, AVL9, AZIN1,
B4GALT5, BACH1, BAHD1, BAMBI, BARX2, BAZ2A, BCAT2, BCCIP, BCL10, BCL2L11, BCL2L2, BCL3, BCL7B, BDKRB2, BEND7, BFAR, BHLHE40, BIRC3, BLOC1S3, BLTP3A, BMP2K, BMPR2, BNC1, BNIP2, BNIP3L,
BPNT2, BRCA1, BRMS1L, BRWD1, BSCL2, BSN, BTBD1, BTBD2, BTF3L4, BTG1, BTN2A1, BTN3A1, C11orf24, C18orf32, C1GALT1, C1QTNF6, C1RL, C2CD2, C3orf70, C5orf24, C6orf120, C6orf62, C6orf89, C9orf40, CA2,
CACUL1, CAD, CADM2, CALCOCO2, CALML4, CALR, CAMSAP1, CAMTA1, CANT1, CAP1, CAPN7, CAPNS1, CAPRIN1, CAPRIN2, CAPZA1, CASP2, CASZ1, CAV1, CAVIN3, CBFB, CBL, CBLN2, CBR1, CBX2, CBX3,
CBX5, CCDC137, CCDC47, CCDC6, CCDC88A, CCNB1, CCND1, CCND2, CCNJ, CCP110, CCSAP, CCSER2, CCT3, CD164, CD200, CD276, CD44, CD46, CD47, CD83, CD99L2, CDC14A, CDC23, CDC42EP3, CDC50A,
CDCA4, CDH2, CDH5, CDK2AP2, CDK4, CDK6, CDKL3, CDKN1B, CDKN2A, CDKN2AIP, CDKN2B, CDS1, CDV3, CEBPG, CEBPZOS, CECR2, CELF2, CENPF, CENPN, CENPX, CEP350, CEP55, CERK, CERS6, CFL2,
CFLAR, CGGBP1, CHAF1A, CHMP1A, CHMP3, CHRM3, CHRNA2, CHST3, CIPC, CIT, CLCC1, CLCN6, CLDN1, CLIC4, CLINT1, CLIP4, CLMP, CLN8, CLOCK, CLSTN1, CMIP, CMPK1, CMTM4, CMTR2, CNOT6,
CNOT6L, CNOT7, CNOT9, CNR1, COA5, COCH, COG8, COL4A2, COL5A3, COPA, COQ10B, COQ7, CORO1C, CORO2B, COX19, COX20, COX6A1, COX7B, CPD, CPEB4, CPNE1, CRAMP1, CRCP, CREB1, CREB3L2,
CREBRF, CRIM1, CRK, CRKL, CROT, CRTC2, CRTC3, CSDE1, CSGALNACT2, CSNK1A1, CSNK1D, CSNK2A1, CTDSPL, CTH, CTSA, CTSB, CTSS, CTU2, CUL1, CUL3, CUX1, CXCL8, CYB5R5, CYBRD1, CYP26B1,
CYP2U1, DAZAP2, DBNL, DCAF10, DCAF7, DCBLD2, DCLRE1B, DCP1A, DCTD, DCTN4, DCUN1D1, DDHD1, DDIAS, DDOST, DDX17, DDX18, DDX3X, DDX5, DDX54, DENND10, DENND1B, DENND5B, DERL2, DHCR24, DHCR7,
DHTKD1, DHX33, DHX40, DIDO1, DLG2, DLG3, DLL4, DLST, DNAJA2, DNAJB1, DNAJC27, DNAJC9, DNASE1, DNASE2, DNM1L, DPP8, DPY19L1, DPYSL5, DST, DSTYK, DUS4L-BCAP29, DUSP1, DUSP2, DYNLT3, DYRK2,
E2F1, E2F2, E2F3, E2F7, ECT2, EDA2R, EDC3, EDC4, EDEM3, EEF2K, EEIG1, EEIG2, EFCAB14, EFEMP1, EFNA1, EFNA3, EGFR, EHD3, EIF1AD, EIF2AK1, EIF2AK2, EIF2S1, EIF3B, EIF3J, EIF3M,
EIF4B, EIF4G3, ELAC2, ELAVL2, ELK4, ELOA, EMC1, ENDOD1, ENG, ENSA, ENTR1, EPAS1, EPC1, EPDR1, EPG5, EPHA2, EPHA7, EPS15, EPS8, ERBB3, ERBIN, ERCC4, EREG, ERGIC1, ERMP1,
ERO1B, ERRFI1, ESR1, ESS2, ESYT1, ESYT2, ETNK1, EXOC7, EXPH5, EZH1, EZR, FAABTP, FAAP24, FADD, FAM117A, FAM120AOS, FAM120C, FAM168A, FAM168B, FAM177A1, FAM193B, FAM217B, FAM219B, FAM222B, FAM234B,
FAM3C, FAM53C, FARP1, FBH1, FBXL16, FBXO10, FBXO11, FBXO17, FBXO28, FBXO31, FBXW11, FEM1C, FEZ2, FGD4, FGF1, FGF2, FGFR1, FHIP2A, FIGN, FITM2, FKBP14, FKBP9, FKTN, FMR1, FNBP1L,
FNDC3A, FNIP1, FOXJ2, FOXJ3, FOXK2, FOXM1, FOXO3, FOXP1, FOXRED2, FRMD4A, FRS2, FRYL, FTO, FUT1, FUT9, FYCO1, FZD3, FZD5, FZD6, GABPB1, GALNT10, GALNT16, GALNT3, GALNT4, GALNT7,
GARS1, GAS7, GASK1B, GATAD1, GATAD2B, GATD1, GBF1, GCLM, GCNT3, GDAP1, GDE1, GDF11, GFOD1, GHITM, GID8, GIGYF1, GIGYF2, GINM1, GINS1, GINS4, GIPC2, GK5, GLCE, GLE1, GLO1,
GLUL, GMCL1, GMFB, GNAS, GNB4, GNB5, GNPDA2, GNS, GOLGA1, GOLGB1, GON4L, GOSR1, GP2, GPATCH4, GPATCH8, GPBP1, GPCPD1, GPN2, GPR137C, GPR157, GPR158, GPR180, GPX8, GRHL2, GRK3,
GSE1, GSPT1, GTPBP2, GTPBP4, GUCY1A1, GXYLT1, H2AZ2, H3-3B, HACD3, HAS3, HAUS8, HDLBP, HEATR5A, HECTD2, HECW2, HEG1, HELZ2, HERPUD1, HIGD1A, HIP1, HIPK1, HIPK3, HK1, HK2, HM13,
HMG20B, HNRNPUL2, HNRNPUL2-BSCL2, HOOK3, HOXD8, HP1BP3, HPS5, HRK, HSPB6, HSPB8, HSPG2, HUWE1, IBA57, ID4, IFNAR1, IFNLR1, IGDCC3, IGF2, IGF2BP1, IGF2BP3, IGHMBP2, IGSF3, IKZF2, IL16, IL6ST,
ILF3, IMP3, IMPA1, INHBB, INO80D, INPP5F, INTS14, INTS6, IP6K1, IPCEF1, IPO5, IPO7, IPO8, IPPK, IQSEC1, IRF1, IRF2, IRF2BP2, IRF4, IRF9, IRGQ, IRX2, IRX4, IST1, ITFG1,
ITGA1, ITGA10, ITGA3, ITGB1, ITGB8, ITPKB, ITPR3, ITPRIPL2, ITSN1, JAG2, JAK1, JAM3, JCAD, JMJD1C, JOSD1, JPT1, JRK, JUN, KAT6A, KBTBD6, KBTBD7, KCNJ8, KCTD16, KCTD20, KDELR2,
KDM1B, KDM2A, KDM4A, KHK, KIAA0513, KIAA1671, KIF1A, KIF1B, KIF1C, KIF2C, KIF3B, KIF3C, KIF5B, KLC2, KLF13, KLF3, KLF4, KLHDC10, KLHL12, KLHL2, KLHL21, KLHL28, KLHL7, KMT2A, KMT2C,
KMT2D, KMT2E, KMT5B, KPNB1, KRT8, KTI12, LAMA4, LAMB2, LAMC1, LARP1, LARP4B, LASP1, LATS2, LCOR, LCORL, LDB2, LDLR, LDOC1, LEPROTL1, LETMD1, LGALS8, LIF, LIFR, LIMA1, LIMD1,
LIN52, LIX1L, LMBR1, LMBR1L, LMNB1, LNPEP, LONP2, LPAR1, LPAR3, LPL, LPXN, LRATD2, LRFN1, LRIG1, LRP12, LRRC4, LRRC57, LRRC7, LRRC8B, LSM11, LUC7L2, LYPD6, LYSMD1, LYSMD3, LZTS3,
MACF1, MACROH2A1, MADD, MAFG, MAGED2, MAML2, MANEA, MAP1B, MAP2K4, MAP3K1, MAP3K14, MAP3K2, MAP3K20, MAP3K21, MAP3K7, MAP3K9, MAPK1, MAPKAPK2, MAPRE3, MARCHF5, MARCHF8, MASP1, MAST2, MAT2A, MAT2B,
MATCAP2, MBD2, MBNL1, MBNL2, MBNL3, MBOAT2, MBP, MCC, MCL1, MCM3, MDFIC, MDM2, MDM4, MECOM, MECP2, MED1, MED12, MED12L, MED17, MED18, MED31, MEF2C, MEGF9, METAP1, METTL16,
METTL2A, METTL4, MEX3A, MEX3C, MFAP3, MFAP3L, MFHAS1, MFSD12, MFSD6, MGAT4A, MID1IP1, MIDEAS, MIEF1, MIGA1, MINK1, MITF, MKLN1, MKNK2, MKRN1, MKRN2, MLEC, MLLT10, MLX, MLXIP, MME,
MMP1, MNT, MOB4, MON2, MOSPD2, MPRIP, MPZL1, MPZL2, MRAS, MRE11, MRI1, MROH7-TTC4, MRPL17, MRPL19, MRPL24, MRPL9, MRPS10, MRPS16, MRPS25, MRTFB, MSANTD4, MSL1, MTAP, MTARC1, MTCL2,
MTDH, MTERF4, MTF1, MTHFD2, MTMR3, MTMR6, MTPN, MTRFR, MTUS1, MTX2, MUC1, MXD1, MXI1, MYCN, MYCT1, MYH9, MYL12B, MYLIP, MYO18A, MYO5A, MYO5C, MYO6, MYO9A, NAA10, NAA15,
NAA40, NAA50, NADK, NADK2, NAGPA, NAP1L1, NAV1, NBAS, NBEAL2, NBL1, NCAPD2, NCBP2, NCKAP1, NCOA3, NCOA7, NCR3LG1, NDRG1, NDUFS1, NECAP1, NECTIN1, NEDD4, NEK2, NEO1, NES, NF2,
NFAT5, NFATC3, NFE2L3, NFIA, NFIB, NFYA, NHLRC2, NHSL3, NIBAN2, NIN, NIPAL3, NKX3-1, NLGN2, NNAT, NOLC1, NOP9, NOTCH2, NOVA1, NPC2, NPM1, NPTXR, NR2C2, NR2F2, NR4A2, NRP2,
NRSN2, NSD2, NSD3, NSMF, NSUN3, NT5C3A, NTN4, NUAK1, NUDCD3, NUDT11, NUDT3, NUFIP2, NUP43, NUP58, NUP62, NXPE3, OAZ2, OCRL, OGFOD3, OLFM3, ORMDL3, OSBPL8, OSTM1, OTUD3, OTUD4,
OTUD7B, OTULIN, OTX1, OXR1, P2RX4, PACC1, PAFAH2, PAG1, PALD1, PALLD, PALS1, PAM, PAPOLA, PAQR3, PAQR5, PBK, PBX1, PBX3, PCDH10, PCDH7, PCDHAC1, PCDHAC2, PDCD1LG2, PDCD4, PDCD6-AHRR,
PDF, PDGFA, PDHX, PDPK1, PDPR, PDRG1, PDXDC1, PDXK, PEAK1, PEG10, PEPD, PFAS, PFKFB3, PFKP, PFN2, PGAP1, PGP, PHACTR4, PHC2, PHC3, PHF23, PHLPP2, PI4K2A, PICALM, PIGM,
PIGN, PIP4K2A, PIP4K2B, PITPNA, PKD1, PKD2, PKDCC, PKIA, PKN2, PLAG1, PLAGL2, PLAU, PLCXD1, PLCXD3, PLEKHA3, PLIN4, PLLP, PLPP3, PLSCR4, PLXNA1, PLXNA2, PM20D2, PNPLA3, PNRC2, POC1B-GALNT4,
POFUT1, POGK, POGLUT3, POLD3, POLE3, POLK, POLQ, POLR2J3, POLR3D, POMT2, PON2, POPDC2, POU2F1, POU4F1, PPARA, PPARD, PPDPF, PPFIA1, PPM1F, PPM1L, PPME1, PPP1CB, PPP1R13B, PPP1R15B, PPP1R26,
PPP2CA, PPP2R5E, PPP3CA, PPP3R1, PPP4R1, PPP6C, PPTC7, PRC1, PRDM2, PRDM4, PRDX6, PREB, PREX1, PRKAA1, PRKAB2, PRKACA, PRKACB, PRKAR2A, PRKCB, PRKCSH, PRKDC, PRMT2IP, PRMT5, PROSER3, PROX1,
PRPF4, PRPF40A, PRRC1, PRRG1, PRRG4, PRRT3, PRRX1, PRSS23, PRUNE1, PRXL2A, PSD3, PSEN1, PSMA4, PSMD14, PSMD5, PTAR1, PTBP2, PTCH1, PTDSS1, PTGFRN, PTGS2, PTK2, PTP4A1, PTPA, PTPDC1,
PTPN21, PTPN4, PUDP, PURA, PURB, PXYLP1, QKI, QNG1, QSER1, R3HDM2, RAB11A, RAB11FIP1, RAB11FIP4, RAB11FIP5, RAB14, RAB22A, RAB23, RAB2B, RAB31, RAB3B, RAB3D, RAB40C, RAB6A, RABGAP1, RAC1,
RAD18, RAD23B, RAD51C, RAI14, RALGDS, RALGPS2, RAN, RANBP10, RAP1A, RAP2A, RAPGEF2, RAPGEF5, RAPH1, RASAL2, RAVER1, RBBP7, RBBP9, RBFOX2, RBL2, RBM12B, RBM14, RBM38, RCAN1, RCAN2, RCC1,
RDX, REEP3, REEP5, RELA, RELL1, REPIN1, RETREG3, RETSAT, REV1, REV3L, RFX7, RGL1, RGMB, RGS4, RHOC, RHOF, RICTOR, RIPK1, RIT1, RMND1, RNASEL, RND3, RNF112, RNF145, RNF149,
RNF157, RNF38, RNF4, RNF6, RNH1, RNMT, ROBO4, ROCK1, ROCK2, ROGDI, RP2, RPL13, RPL13A, RPL17-C18orf32, RPL37, RPS10-NUDT3, RPS23, RPS6KA2, RPS6KA3, RPS6KC1, RRAGD, RSBN1, RSBN1L, RSF1, RSL1D1,
RSRC2, RTKN2, RTL10, RTL6, RTN3, RTN4, RUSC1, RXRA, SAE1, SAMD10, SAMD12, SAP30, SAR1B, SASH1, SAT2, SATB1, SC5D, SCAF11, SCAPER, SCARB1, SCARB2, SCD, SCG3, SCN2B, SCOC,
SDC1, SDC4, SEC11A, SEC13, SEC16A, SEC22C, SEC23A, SECISBP2L, SEH1L, SELENOI, SELENON, SEMA3C, SENP1, SENP5, SEPTIN10, SEPTIN11, SEPTIN2, SERBP1, SERINC1, SERINC3, SERP1, SESN2, SESN3, SETD2, SF3A1,
SFT2D1, SFXN1, SGCB, SGK2, SGMS1, SGPL1, SGSM2, SGTB, SH3BGRL2, SH3BP2, SH3BP5, SH3GLB1, SHCBP1, SIK1, SIKE1, SIRPA, SIRT1, SIX4, SKA2, SLAIN1, SLAIN2, SLAMF7, SLBP, SLC10A7, SLC16A6,
SLC16A9, SLC17A5, SLC18B1, SLC1A4, SLC22A23, SLC25A23, SLC25A36, SLC25A37, SLC25A39, SLC25A40, SLC25A44, SLC2A1, SLC2A3, SLC2A4, SLC30A10, SLC30A7, SLC35D1, SLC35E1, SLC35F5, SLC37A3, SLC39A13, SLC39A6, SLC40A1, SLC44A2, SLC46A1,
SLC46A3, SLC49A4, SLC4A7, SLC50A1, SLC5A3, SLC6A15, SLC75A1, SLC7A11, SLC7A5, SLC7A6, SLC9A6, SLK, SMAD3, SMAD9, SMG7, SMNDC1, SMYD5, SNIP1, SNRK, SNTB2, SNW1, SNX11, SNX3, SNX9, SOCS3,
SOCS4, SOCS5, SON, SORD, SOS1, SOX5, SP1, SPATS2, SPIN4, SPRED1, SPRING1, SPRYD3, SPTLC1, SPTLC2, SPTSSB, SQSTM1, SRCIN1, SREBF1, SREK1, SRFBP1, SRGAP3, SRPK1, SRPRB, SRSF10, SRSF12,
SS18, SSH1, SSH2, SSR3, SSX2IP, ST3GAL1, ST3GAL2, ST3GAL4, ST8SIA3, STAT3, STIP1, STK17B, STK4, STK40, STRN, STX17, STXBP1, SUCO, SUDS3, SUGP2, SULF2, SUPT16H, SUPT20H, SUPT6H, SURF4,
SUZ12, SVIL, SYAP1, SYDE1, SYK, SYNE2, SYNJ2, SYNJ2BP, SYVN1, TACC1, TAF5L, TAF6, TAGAP, TAL1, TANC1, TANC2, TAOK1, TAOK2, TATDN3, TBC1D2, TBC1D20, TBCEL, TCAIM, TCF4, TCTA,
TEAD1, TET1, TET3, TEX14, TEX2, TFAP4, TFRC, TGFBR2, TGOLN2, THAP6, THBS1, THEM4, THEM6, THRB, THY1, TIMM17A, TIMP2, TIMP3, TIPARP, TLCD3A, TLE4, TLL1, TLN1, TMCC1, TMED5,
TMEM123, TMEM127, TMEM165, TMEM167A, TMEM168, TMEM181, TMEM25, TMEM260, TMEM263, TMEM267, TMEM43, TMEM47, TMEM50A, TMEM50B, TMEM54, TMEM64, TMEM87B, TMEM9B, TMF1, TMOD2, TMPPE, TMT1A, TMTC3, TMX1, TNFAIP1,
TNFRSF10B, TNFRSF10D, TNFRSF19, TNKS, TNKS2, TNPO2, TNRC18, TNRC6A, TNRC6B, TNRC6C, TNS1, TOB2, TOM1L2, TOMM6, TONSL, TOPBP1, TP53INP1, TPRN, TRAF7, TRAM2, TRAPPC14, TRAPPC5, TRIB1, TRIM2, TRIM23,
TRIM25, TRIM3, TRIM8, TRIP11, TRIR, TRPS1, TSC22D2, TSPAN13, TSPAN14, TSTD2, TTC3, TTC4, TTC9, TTL, TTPAL, TTYH3, TUBG1, TUSC2, TWF1, TWSG1, TXLNA, TXNIP, TXNRD1, UACA, UBE2B,
UBE2D3, UBE2E2, UBE2G2, UBE2J1, UBE2L3, UBE2N, UBE2Q1, UBE2Q2, UBE2W, UBL3, UBN2, UBQLN4, UBTD2, UBXN1, UBXN2A, UCHL1, UEVLD, UHMK1, ULK1, ULK3, UNK, UNKL, UPK3BL1, UPK3BL2, UQCC4,
URGCP, USP22, USP25, USP3, USP31, USP40, USP46, USP47, USP6NL, USP8, VAMP3, VASP, VEGFA, VEZF1, VGLL3, VKORC1L1, VLDLR, VMA21, VPS26A, VPS35, VPS50, VPS53, VSNL1, WARS1, WASF2,
WASF3, WASHC4, WASL, WDFY1, WDFY2, WDR26, WDR36, WDR37, WDR82, WEE1, WIPF2, WNK1, WNT5A, WWC2, XBP1, XPNPEP3, XPR1, XRCC2, YDJC, YME1L1, YOD1, YPEL5, YRDC, YTHDF3, YWHAQ,
YWHAZ, YY1AP1, ZBED6, ZBTB20, ZBTB26, ZBTB33, ZBTB34, ZBTB4, ZBTB41, ZBTB43, ZBTB47, ZBTB5, ZBTB7A, ZC3H11A, ZC3H12C, ZC3H7B, ZCCHC14, ZCCHC24, ZCCHC3, ZDHHC16, ZDHHC20, ZDHHC24, ZDHHC3, ZDHHC9, ZFHX2,
ZFHX3, ZFP36L1, ZFP36L2, ZFP37, ZFP91, ZFX, ZFYVE16, ZFYVE21, ZFYVE26, ZHX1, ZIC5, ZKSCAN1, ZKSCAN2, ZKSCAN8, ZMIZ1, ZMYND11, ZNF12, ZNF148, ZNF18, ZNF180, ZNF213, ZNF226, ZNF236, ZNF239, ZNF264,
ZNF275, ZNF28, ZNF284, ZNF320, ZNF324, ZNF326, ZNF365, ZNF367, ZNF383, ZNF385A, ZNF443, ZNF445, ZNF451, ZNF468, ZNF473, ZNF484, ZNF496, ZNF516, ZNF529, ZNF532, ZNF587, ZNF597, ZNF618, ZNF621, ZNF623,
ZNF624, ZNF627, ZNF692, ZNF697, ZNF704, ZNF711, ZNF714, ZNF724, ZNF799, ZNF800, ZNF827, ZNFX1, ZNRF3, ZRANB1, ZXDB, ZYG11B, ZZZ3
